telomere maintenance via telomere lengthening
Danio rerio, Gene Ontology annotations

Any process that contributes to the maintenance of proper telomeric length and structure by affecting and monitoring the activity of telomeric proteins and lengthening the telomeric DNA.

Identifier: GO:0010833
Parent terms: is a telomere maintenance
Child terms with annotated genes: telomere maintenance via telomerase (8)
Aspect: biological process
Evidence codes: IBA biological aspect of ancestor; ISS sequence or structural similarity

Genes annotated directly (3):
- stn1 (STN1 subunit of CST complex): involved in, ISS; IBA
- terf2ip (telomeric repeat binding factor 2, interacting protein): involved in, ISS; IBA
- ctc1 (CST telomere replication complex component 1): involved in, IBA

Further genes annotated to more specific terms (8):
rpa1 rad50 gar1 acd nop10 hmbox1a hmbox1b nhp2
